microRNA set: Synovial sarcoma
Species: Homo sapiens
Database: miEAA, MNDR precursor

microRNAs (140):
- hsa-mir-105-1
- hsa-mir-320d-1
- hsa-mir-135a-2
- hsa-mir-548a-3
- hsa-mir-320c-1
- hsa-mir-16-1
- hsa-mir-24-2
- hsa-mir-103b-1
- hsa-mir-16-2
- hsa-mir-128-2
- hsa-mir-125b-1
- hsa-mir-196a-1
- hsa-mir-199a-1
- hsa-mir-3179-1
- hsa-mir-129-2
- hsa-mir-101-1
- hsa-mir-103a-2
- hsa-mir-9-1
- hsa-mir-519a-1
- hsa-let-7f-2
- hsa-mir-1233-2
- hsa-mir-153-1
- hsa-mir-92a-2
- hsa-mir-550a-2
- hsa-mir-129-1
- hsa-mir-941-4
- hsa-mir-125b-2
- hsa-mir-329-2
- hsa-let-7e
- hsa-let-7a-3
- hsa-mir-1302-3
- hsa-mir-181a-2
- hsa-mir-105-2
- hsa-mir-7-2
- hsa-mir-181a-1
- hsa-let-7c
- hsa-mir-29b-1
- hsa-mir-518a-2
- hsa-mir-1-2
- hsa-mir-509-1
- hsa-mir-941-1
- hsa-mir-199a-2
- hsa-mir-128-1
- hsa-mir-3179-2
- hsa-let-7b
- hsa-mir-548a-2
- hsa-mir-514a-2
- hsa-mir-519a-2
- hsa-mir-153-2
- hsa-mir-1285-1
- hsa-mir-124-3
- hsa-mir-181b-1
- hsa-mir-378d-2
- hsa-mir-92a-1
- hsa-mir-103b-2
- hsa-mir-512-1
- hsa-mir-124-2
- hsa-mir-450a-1
- hsa-let-7a-1
- hsa-mir-181b-2
- hsa-mir-1302-5
- hsa-mir-1233-1
- hsa-mir-1302-1
- hsa-mir-509-3
- hsa-mir-133a-1
- hsa-mir-550a-1
- hsa-mir-376a-1
- hsa-mir-138-1
- hsa-mir-521-2
- hsa-mir-124-1
- hsa-mir-7-1
- hsa-mir-514a-3
- hsa-mir-9-3
- hsa-let-7i
- hsa-mir-941-3
- hsa-mir-550b-2
- hsa-mir-329-1
- hsa-mir-512-2
- hsa-mir-515-1
- hsa-mir-516b-2
- hsa-mir-516b-1
- hsa-mir-1-1
- hsa-mir-19b-2
- hsa-mir-125a
- hsa-mir-320c-2
- hsa-mir-194-2
- hsa-mir-550b-1
- hsa-mir-526a-2
- hsa-mir-1302-4
- hsa-mir-550a-3
- hsa-mir-513a-1
- hsa-mir-3179-3
- hsa-let-7g
- hsa-mir-1302-6
- hsa-mir-135a-1
- hsa-mir-320d-2
- hsa-mir-7-3
- hsa-mir-516a-1
- hsa-mir-29b-2
- hsa-mir-320b-1
- hsa-mir-376a-2
- hsa-mir-320b-2
- hsa-mir-526a-1
- hsa-let-7f-1
- hsa-mir-1285-2
- hsa-mir-19b-1
- hsa-mir-509-2
- hsa-mir-516a-2
- hsa-mir-103a-1
- hsa-let-7a-2
- hsa-mir-450a-2
- hsa-mir-378d-1
- hsa-mir-24-1
- hsa-mir-101-2
- hsa-mir-1302-8
- hsa-mir-548a-1
- hsa-mir-521-1
- hsa-mir-1302-7
- hsa-mir-26a-1
- hsa-mir-99b
- hsa-mir-548d-1
- hsa-mir-218-1
- hsa-mir-26a-2
- hsa-let-7d
- hsa-mir-9-2
- hsa-mir-196a-2
- hsa-mir-194-1
- hsa-mir-218-2
- hsa-mir-133a-2
- hsa-mir-30c-1
- hsa-mir-30c-2
- hsa-mir-1302-2
- hsa-mir-3130-1
- hsa-mir-513a-2
- hsa-mir-514a-1
- hsa-mir-518a-1
- hsa-mir-515-2
- hsa-mir-3130-2
- hsa-mir-138-2
- hsa-mir-548d-2
